Relations of Homo sapiens RNF149 in curated interaction databases, through Pathway Commons

RNF149 interacts with ABCA3 (BioGRID) [PMID 33961781]; ABCD4 (BioGRID) [PMID 33961781]; ACVR1 (IntAct/BioGRID) [PMID 26186194, 28514442, 33961781]; ACVR1B (BioGRID) [PMID 33961781]; ACVR2A (BioGRID) [PMID 33961781]; ACVR2B (BioGRID) [PMID 33961781]; ADCY6 (BioGRID) [PMID 33961781]; ADCY9 (BioGRID) [PMID 33961781]; ADIPOR1 (BioGRID) [PMID 33961781]; AGO2 (IntAct) [PMID 17932509]; AKIRIN2 (BioGRID) [PMID 33961781]; ANKRD46 (BioGRID) [PMID 33961781]; APOA1 (IntAct) [PMID 33845483]; ARL17A (BioGRID) [PMID 33961781]; ARL17B (BioGRID) [PMID 33961781]; ARRDC3 (IntAct/BioGRID) [PMID 28514442, 33961781]; ATP12A (BioGRID) [PMID 33961781]; ATP2B4 (BioGRID) [PMID 33961781]; BMPR1A (BioGRID) [PMID 33961781]; BMPR2 (BioGRID) [PMID 33961781]; BNIP3 (BioGRID) [PMID 33961781]; BNIP3L (BioGRID) [PMID 33961781]; BRAF (BioGRID) [PMID 22628551]; BROX (BioGRID) [PMID 33961781]; BTNL8 (IntAct/BioGRID) [PMID 26186194, 28514442, 33961781].
RNF149 interacts with CANX (BioGRID) [PMID 35271311]; CC2D1A (BioGRID) [PMID 33961781]; CCDC6 (BioGRID) [PMID 33961781]; CCDC85C (BioGRID) [PMID 33961781]; CCDC91 (BioGRID) [PMID 33961781]; CD3E (BioGRID) [PMID 33961781]; CD81 (IntAct) [PMID 32900848]; CDC6 (BioGRID) [PMID 33961781]; CERK (BioGRID) [PMID 33961781]; CLDND1 (BioGRID) [PMID 33961781]; CNNM1 (BioGRID) [PMID 33961781]; CRLF2 (BioGRID) [PMID 33961781]; CSNK1E (BioGRID) [PMID 33961781]; CSNK1G1 (BioGRID) [PMID 33961781]; CSNK1G2 (BioGRID) [PMID 33961781]; CTLA4 (BioGRID) [PMID 33961781]; DGAT1 (BioGRID) [PMID 33961781]; DLK1 (BioGRID) [PMID 33961781]; DUOXA2 (BioGRID) [PMID 33961781]; EDAR (BioGRID) [PMID 33961781]; ELAVL1 (BioGRID) [PMID 19322201]; EPHB4 (BioGRID) [PMID 33961781]; FAM131B (BioGRID) [PMID 33961781]; FGFR1 (BioGRID) [PMID 33961781]; FGFR2 (BioGRID) [PMID 33961781].
RNF149 interacts with FYN (BioGRID) [PMID 33961781]; GINM1 (IntAct/BioGRID) [PMID 26186194, 28514442]; GJD3 (BioGRID) [PMID 34079125]; GOLGA5 (BioGRID) [PMID 33961781]; GOSR1 (BioGRID) [PMID 33961781]; GPM6A (BioGRID) [PMID 33961781]; GRK6 (BioGRID) [PMID 33961781]; HEPACAM2 (IntAct/BioGRID) [PMID 26186194, 28514442, 33961781]; HFE (BioGRID) [PMID 33961781]; HLA-C (BioGRID) [PMID 33961781]; HLA-DPB1 (BioGRID) [PMID 33961781]; HLA-DRB1 (IntAct/BioGRID) [PMID 28514442, 33961781]; HLA-DRB3 (BioGRID) [PMID 33961781]; HSDL1 (BioGRID) [PMID 33961781]; HUS1 (BioGRID) [PMID 33961781]; IFNGR1 (BioGRID) [PMID 33961781]; IL17RB (IntAct/BioGRID) [PMID 28514442]; JAK1 (BioGRID) [PMID 33961781]; KCNE3 (BioGRID) [PMID 33961781]; KIAA1549 (BioGRID) [PMID 22628551]; LAMP1 (IntAct/BioGRID) [PMID 29568061]; LGR4 (BioGRID) [PMID 33961781]; LITAF (IntAct/BioGRID) [PMID 28514442, 33961781]; LMAN2L (IntAct/BioGRID) [PMID 28514442, 33961781]; LRP10 (BioGRID) [PMID 33961781].
RNF149 interacts with LSMEM2 (BioGRID) [PMID 33961781]; LSR (BioGRID) [PMID 33961781]; MANSC1 (IntAct/BioGRID) [PMID 28514442, 33961781]; MARCHF1 (BioGRID) [PMID 33961781]; MFAP3 (BioGRID) [PMID 33961781]; MRAP2 (IntAct/BioGRID) [PMID 28514442, 33961781]; MT-CO1 (BioGRID) [PMID 33961781]; NAMPT (BioGRID) [PMID 33961781]; NARS2 (BioGRID) [PMID 33961781]; NBR1 (BioGRID) [PMID 33961781]; NDFIP1 (BioGRID) [PMID 33961781]; NDFIP2 (BioGRID) [PMID 33961781]; NECTIN3 (BioGRID) [PMID 33961781]; NOMO1 (BioGRID) [PMID 33961781]; NOTCH2 (BioGRID) [PMID 33961781]; NOTCH3 (BioGRID) [PMID 33961781]; NR2F2 (BioGRID) [PMID 33961781]; NRSN1 (BioGRID) [PMID 33961781]; NRSN2 (BioGRID) [PMID 33961781]; PCDHA8 (BioGRID) [PMID 33961781]; PCDHB7 (IntAct/BioGRID) [PMID 28514442]; PCDHGB4 (IntAct/BioGRID) [PMID 28514442, 33961781]; PCM1 (BioGRID) [PMID 33961781]; PIGN (BioGRID) [PMID 33961781]; PLXNA4 (BioGRID) [PMID 33961781].
RNF149 interacts with PLXNB2 (BioGRID) [PMID 33961781]; PPP1R13B (BioGRID) [PMID 33961781]; PRPF40A (BioGRID) [PMID 33961781]; PRRG3 (BioGRID) [PMID 26186194]; PTPRA (BioGRID) [PMID 33961781]; PTPRF (BioGRID) [PMID 33961781]; PTPRS (BioGRID) [PMID 33961781]; RAB2A (BioGRID) [PMID 33961781]; RAB2B (BioGRID) [PMID 33961781]; RBM25 (BioGRID) [PMID 33961781]; RELT (BioGRID) [PMID 33961781]; RET (BioGRID) [PMID 33961781]; RGS9BP (BioGRID) [PMID 33961781]; RNF128 (BioGRID) [PMID 33961781]; RNF133 (BioGRID) [PMID 33961781]; RNF19A (BioGRID) [PMID 33961781]; RNF19B (BioGRID) [PMID 33961781]; RNF4 (BioGRID) [PMID 29180619]; RUSF1 (IntAct/BioGRID) [PMID 28514442]; SDCBP (BioGRID) [PMID 33961781]; SFTPC (BioGRID) [PMID 33961781]; SGCA (BioGRID) [PMID 33961781]; SLC12A2 (BioGRID) [PMID 33961781]; SLC20A1 (IntAct/BioGRID) [PMID 28514442, 33961781]; SLC20A2 (BioGRID) [PMID 33961781].
RNF149 interacts with SMIM5 (BioGRID) [PMID 33961781]; SNX3 (BioGRID) [PMID 33961781]; STARD3 (BioGRID) [PMID 33961781]; STX12 (BioGRID) [PMID 33961781]; STX6 (BioGRID) [PMID 33961781]; STXBP3 (BioGRID) [PMID 33961781]; TBC1D22B (BioGRID) [PMID 33961781]; TFB2M (BioGRID) [PMID 33961781]; TGFBR2 (BioGRID) [PMID 33961781]; TGOLN2 (BioGRID) [PMID 35696571]; TMEM183A (BioGRID) [PMID 33961781]; TMEM192 (BioGRID) [PMID 33545068]; TMEM231 (IntAct/BioGRID) [PMID 26186194, 28514442]; TMEM30A (IntAct/BioGRID) [PMID 26186194, 28514442, 33961781]; TMEM74 (BioGRID) [PMID 33961781]; TMPRSS4 (BioGRID) [PMID 34709727]; TNFRSF10A (IntAct/BioGRID) [PMID 28514442]; TNFRSF10B (IntAct/BioGRID) [PMID 26186194, 28514442, 33961781]; TOM1 (BioGRID) [PMID 33961781]; TPCN2 (IntAct/BioGRID) [PMID 28514442]; TSPAN17 (IntAct/BioGRID) [PMID 26186194, 28514442]; TSPAN3 (IntAct/BioGRID) [PMID 26186194, 28514442, 33961781]; TTYH1 (BioGRID) [PMID 33961781]; TUBB1 (BioGRID) [PMID 33961781]; TUBGCP3 (BioGRID) [PMID 33961781].
RNF149 interacts with UNC5B (BioGRID) [PMID 33961781]; UPK3BL1 (BioGRID) [PMID 33961781]; USP8 (BioGRID) [PMID 33961781]; VAMP3 (BioGRID) [PMID 33961781]; ZDHHC12 (BioGRID) [PMID 33961781]; ZDHHC13 (BioGRID) [PMID 33961781].